axoneme part
Homo sapiens, Harmonizome dataset GO Cellular Component Annotations 2015

Any constituent part of an axoneme, the bundle of microtubules and associated proteins that forms the core of cilia (also called flagella) in eukaryotic cells and is responsible for their movements. (Gene Ontology, GO_0044447)

Link: http://amigo.geneontology.org/amigo/term/GO:0044447
Set type: cellular component

Genes (25):
AK1, ARFGEF2, ARL6, CEP162, CIMAP1A, CTSH, DNAH1, DNAH2, DNAH3, DNAH5, DNAH6, DNAH7, DNAH8, DNAI2, DNALI1, DYNC2LI1, FLACC1, IFT88, ODAD1, ODF1, ODF2, ODF4, RSPH4A, TXNDC2, WDPCP
